# xylosyl alpha-1,3-xylosyltransferase activity

Organism: Sus scrofa
Source: Gene Ontology annotations
Aspect: molecular function
Evidence codes: IBA biological aspect of ancestor; IEA electronic annotation

Catalyzes the reaction: UDP-alpha-D-xylose + [protein with EGF-like domain]-3-O-(alpha-D-xylosyl-(1->3)-beta-D-glucosyl)-L-serine = UDP + [protein with EGF-like domain]-3-O-(alpha-D-xylosyl-(1->3)-alpha-D-xylosyl-(1->3)-beta-D-glucosyl)-L-serine. The enzyme, found in animals and insects, is involved in the biosynthesis of the alpha-D-xylosyl-(1->3)-alpha-D-xylosyl-(1->3)- beta-D-glucosyl trisaccharide on epidermal growth factor-like (EGF- like) domains.

Genes annotated directly (1):
- XXYLT1 (xyloside xylosyltransferase 1): enables, IEA; IBA

Identifier: GO:0140560
Parent terms: is a UDP-xylosyltransferase activity
